Organism: Sus scrofa
Source: Gene Ontology annotations
Aspect: biological process
Evidence codes: IBA biological aspect of ancestor; IEA electronic annotation; ISS sequence or structural similarity

Genes annotated directly (5):
- NR0B1 (nuclear receptor subfamily 0 group B member 1): involved in, IBA; IEA; ISS
- CRHR1 (corticotropin releasing hormone receptor 1): involved in, IEA
- WT1 (WT1 transcription factor): involved in, IEA; ISS
- WNT11 (Wnt family member 11): involved in, IEA
- STRA6 (signaling receptor and transporter of retinol STRA6): involved in, IEA

Further genes annotated to more specific terms (1):
INSM1

GO term: adrenal gland development
The process whose specific outcome is the progression of the adrenal gland over time, from its formation to the mature structure. This gland can either be a discrete structure located bilaterally above each kidney, or a cluster of cells in the head kidney that perform the functions of the adrenal gland. In either case, this organ consists of two cells types, aminergic chromaffin cells and steroidogenic cortical cells.
Identifier: GO:0030325
Parent terms: is a gland development; part of endocrine system development
Child terms with annotated genes: adrenal cortex development (1); adrenal chromaffin cell differentiation (1)
